# cardiac atrium morphogenesis

Organism: Homo sapiens
Source: miEAA, miRPathDB GO Biological process mature

microRNAs (9):
hsa-miR-130a-3p hsa-miR-146a-5p hsa-miR-181a-5p hsa-miR-200b-3p hsa-miR-200c-3p hsa-miR-296-5p hsa-miR-29b-3p hsa-miR-326 hsa-miR-4693-5p
